Organism: Homo sapiens
Source: Harmonizome dataset GO Biological Process Annotations 2025
Set type: biological process
Association: gene-biological process associations from curated gene annotations
Measurement: association by literature curation

Genes (5):
CAV1, NR1H2, NR1H3, PROM2, STX1B

Gene set: negative regulation of pinocytosis
Any process that stops, prevents, or reduces the frequency, rate or extent of pinocytosis. Pinocytosis is the process in which cells take in liquid material from their external environment; literally 'cell drinking'. Liquid is enclosed in vesicles, formed by invagination of the plasma membrane. These vesicles then move into the cell and pass their contents to endosomes. (Gene Ontology, GO_0048550)
Link: http://amigo.geneontology.org/amigo/term/GO:0048550
